Relations of Homo sapiens ELOVL5 in curated interaction databases, through Pathway Commons

ELOVL5 interacts with ACBD3 (BioGRID) [PMID 34079125]; ACBD5 (BioGRID) [PMID 34079125]; ACSL3 (BioGRID) [PMID 34079125]; ADCY9 (BioGRID) [PMID 34079125]; AGPAT1 (BioGRID) [PMID 34079125]; ALDH3A2 (BioGRID) [PMID 34079125]; ANKLE2 (BioGRID) [PMID 34079125]; ANO10 (BioGRID) [PMID 34079125]; APLNR (IntAct/BioGRID) [PMID 28514442, 33961781]; ARCN1 (BioGRID) [PMID 34079125]; ARF1 (BioGRID) [PMID 34079125]; ARFGAP2 (BioGRID) [PMID 34079125]; ARFGAP3 (BioGRID) [PMID 34079125]; ARFGEF1 (BioGRID) [PMID 34079125]; ARFGEF2 (BioGRID) [PMID 34079125]; ARFIP1 (BioGRID) [PMID 34079125]; ARFIP2 (BioGRID) [PMID 34079125]; ARHGAP1 (BioGRID) [PMID 34079125]; ARL6IP5 (BioGRID) [PMID 34079125]; ATF6 (BioGRID) [PMID 34079125]; ATP13A1 (BioGRID) [PMID 34079125]; ATP1A1 (BioGRID) [PMID 34079125]; ATP2B1 (BioGRID) [PMID 34079125]; ATP2C1 (BioGRID) [PMID 34079125]; ATP6AP2 (BioGRID) [PMID 34079125].
ELOVL5 interacts with AUP1 (BioGRID) [PMID 34079125]; BCAP31 (BioGRID) [PMID 34079125]; BET1 (BioGRID) [PMID 34079125]; BET1L (BioGRID) [PMID 34079125]; BSCL2 (BioGRID) [PMID 33961781]; BSDC1 (BioGRID) [PMID 34079125]; C2CD2L (IntAct/BioGRID) [PMID 32296183, 34079125]; C5orf15 (BioGRID) [PMID 34079125]; CACNG1 (BioGRID) [PMID 33961781]; CAMLG (BioGRID) [PMID 34079125]; CANT1 (BioGRID) [PMID 34079125]; CANX (BioGRID) [PMID 34079125, 35271311]; CAV1 (BioGRID) [PMID 34079125]; CCDC47 (BioGRID) [PMID 34079125, 35271311]; CD99 (BioGRID) [PMID 34079125]; CDCA3 (BioGRID) [PMID 34079125]; CDK5RAP3 (BioGRID) [PMID 34079125]; CDKAL1 (BioGRID) [PMID 34079125]; CERS2 (BioGRID) [PMID 20937905, 34079125]; CFTR (IntAct) [PMID 26618866]; CHMP7 (BioGRID) [PMID 34079125]; CISD2 (BioGRID) [PMID 34079125]; CKAP4 (BioGRID) [PMID 34079125]; CLCC1 (BioGRID) [PMID 34079125]; CLCN7 (BioGRID) [PMID 34079125].
ELOVL5 interacts with CLUAP1 (BioGRID) [PMID 29615496]; COG1 (BioGRID) [PMID 34079125]; COG4 (BioGRID) [PMID 34079125]; COPA (BioGRID) [PMID 34079125]; COPB1 (BioGRID) [PMID 34079125]; COPB2 (BioGRID) [PMID 34079125]; COPG1 (BioGRID) [PMID 34079125]; COPG2 (BioGRID) [PMID 34079125]; CPD (BioGRID) [PMID 34079125]; CRELD1 (BioGRID) [PMID 33961781]; CTBP2 (BioGRID) [PMID 30585266]; CYB5A (BioGRID) [PMID 34079125]; CYB5B (BioGRID) [PMID 34079125]; DDHD2 (BioGRID) [PMID 34079125]; DDRGK1 (BioGRID) [PMID 34079125]; DEPDC1B (BioGRID) [PMID 34079125]; DHCR7 (BioGRID) [PMID 34079125]; DHRS7 (BioGRID) [PMID 34079125]; DNAJC1 (BioGRID) [PMID 34079125]; DNAJC16 (BioGRID) [PMID 34079125]; DOLPP1 (BioGRID) [PMID 34079125]; DPEP1 (IntAct/BioGRID) [PMID 28514442, 33961781]; DSC3 (BioGRID) [PMID 34079125]; DSG2 (BioGRID) [PMID 34079125]; EBP (BioGRID) [PMID 34079125].
ELOVL5 interacts with EI24 (BioGRID) [PMID 34079125]; EIF2AK3 (BioGRID) [PMID 34079125]; EIF3H (BioGRID) [PMID 34079125]; ELAVL1 (BioGRID) [PMID 19322201]; ELOVL2 (BioGRID) [PMID 34079125]; EMC8 (BioGRID) [PMID 34079125]; EMD (BioGRID) [PMID 34079125]; EPHA2 (BioGRID) [PMID 34079125]; ESYT1 (BioGRID) [PMID 34079125]; ESYT2 (BioGRID) [PMID 34079125]; FAF2 (BioGRID) [PMID 34079125]; FAM114A2 (BioGRID) [PMID 34079125]; FAM169A (BioGRID) [PMID 34079125]; FAM219A (BioGRID) [PMID 34079125]; FAM234B (BioGRID) [PMID 34079125]; FHIP1B (IntAct) [PMID 34882091]; FKBP8 (BioGRID) [PMID 34079125]; FLOT2 (BioGRID) [PMID 34079125]; FNDC3A (BioGRID) [PMID 34079125]; FYN (BioGRID) [PMID 34079125]; GBF1 (BioGRID) [PMID 34079125]; GCC1 (BioGRID) [PMID 34079125]; GCC2 (BioGRID) [PMID 34079125]; GINM1 (BioGRID) [PMID 34079125]; GJA1 (BioGRID) [PMID 34079125].
ELOVL5 interacts with GOLGA3 (BioGRID) [PMID 34079125]; GOLGA4 (BioGRID) [PMID 34079125]; GOLGA5 (BioGRID) [PMID 34079125]; GOLGB1 (BioGRID) [PMID 34079125]; GOPC (BioGRID) [PMID 34079125]; GORAB (BioGRID) [PMID 34079125]; GORASP2 (BioGRID) [PMID 34079125]; GOSR1 (BioGRID) [PMID 34079125]; GOSR2 (IntAct/BioGRID) [PMID 32296183]; GPAT3 (BioGRID) [PMID 34079125]; GPAT4 (BioGRID) [PMID 34079125]; GPR107 (BioGRID) [PMID 34079125]; GPR108 (BioGRID) [PMID 34079125]; GPR182 (BioGRID) [PMID 33961781]; GRAMD1B (BioGRID) [PMID 34079125]; H2AX (BioGRID) [PMID 33961781]; HACD3 (BioGRID) [PMID 34079125]; HLA-A (BioGRID) [PMID 34079125]; HLA-C (BioGRID) [PMID 34079125]; HM13 (BioGRID) [PMID 34079125]; HMOX1 (IntAct/BioGRID) [PMID 32296183]; HMOX2 (IntAct/BioGRID) [PMID 32296183, 34079125]; HSD17B12 (BioGRID) [PMID 34079125]; HTR4 (IntAct/BioGRID) [PMID 28298427]; IFNGR1 (BioGRID) [PMID 34079125].
ELOVL5 interacts with IGF2R (BioGRID) [PMID 34079125]; IGFBP5 (IntAct/BioGRID) [PMID 32296183]; INF2 (BioGRID) [PMID 34079125]; ITCH (BioGRID) [PMID 34079125]; ITGB1 (BioGRID) [PMID 34079125]; ITM2C (BioGRID) [PMID 34079125]; ITPR1 (BioGRID) [PMID 34079125]; ITPR2 (BioGRID) [PMID 34079125]; ITPR3 (BioGRID) [PMID 34079125]; JAG1 (BioGRID) [PMID 34079125]; JAG2 (BioGRID) [PMID 34079125]; JAK1 (BioGRID) [PMID 34079125]; JPH1 (BioGRID) [PMID 34079125]; KIAA0319L (BioGRID) [PMID 34079125]; KTN1 (BioGRID) [PMID 34079125]; LBR (BioGRID) [PMID 34079125]; LDLRAD1 (BioGRID) [PMID 33961781]; LEMD3 (BioGRID) [PMID 34079125]; LMAN1 (BioGRID) [PMID 34079125]; LMF2 (BioGRID) [PMID 34079125]; LMNA (BioGRID) [PMID 34079125]; LMNB1 (BioGRID) [PMID 34079125]; LMNB2 (BioGRID) [PMID 34079125]; LNPEP (BioGRID) [PMID 34079125]; LNPK (BioGRID) [PMID 34079125].
ELOVL5 interacts with LRBA (BioGRID) [PMID 34079125]; LRIG2 (BioGRID) [PMID 34079125]; LRIG3 (BioGRID) [PMID 34079125]; LRP5 (BioGRID) [PMID 34079125]; LRP6 (BioGRID) [PMID 34079125]; LRRC59 (BioGRID) [PMID 34079125]; LSG1 (BioGRID) [PMID 34079125]; LYSMD3 (BioGRID) [PMID 34079125]; MACO1 (BioGRID) [PMID 34079125]; MBOAT7 (BioGRID) [PMID 34079125]; MEN1 (BioGRID) [PMID 35850772]; MMGT1 (BioGRID) [PMID 34079125]; MON2 (BioGRID) [PMID 34079125]; MOSPD2 (BioGRID) [PMID 34079125]; MTDH (BioGRID) [PMID 34079125]; MXRA7 (BioGRID) [PMID 34079125]; NBAS (BioGRID) [PMID 34079125]; NDC1 (BioGRID) [PMID 34079125]; NECTIN2 (BioGRID) [PMID 34079125]; NEMP1 (BioGRID) [PMID 34079125]; NINJ2 (IntAct/BioGRID) [PMID 32296183]; NOTCH1 (BioGRID) [PMID 34079125]; NOTCH2 (BioGRID) [PMID 34079125]; NR3C1 (BioGRID) [PMID 31182584]; NSDHL (BioGRID) [PMID 34079125].
ELOVL5 interacts with NUP155 (BioGRID) [PMID 34079125]; NUP160 (BioGRID) [PMID 34079125]; OCLN (BioGRID) [PMID 34079125]; OSBPL11 (BioGRID) [PMID 34079125]; OSBPL8 (BioGRID) [PMID 34079125]; OSBPL9 (BioGRID) [PMID 34079125]; P2RY6 (IntAct/BioGRID) [PMID 30833792]; PBXIP1 (BioGRID) [PMID 34079125]; PDCL (BioGRID) [PMID 34079125]; PDXDC1 (BioGRID) [PMID 34079125]; PDZD8 (BioGRID) [PMID 34079125]; PGRMC1 (BioGRID) [PMID 34079125]; PGRMC2 (BioGRID) [PMID 34079125]; PKMYT1 (BioGRID) [PMID 34079125]; PLEKHA3 (BioGRID) [PMID 34079125]; PLP2 (IntAct/BioGRID) [PMID 32296183]; PLXNB2 (BioGRID) [PMID 34079125]; POR (BioGRID) [PMID 34079125]; PRAF2 (BioGRID) [PMID 34079125]; PREB (BioGRID) [PMID 34079125]; PROM1 (IntAct) [PMID 23084749]; PRPF38A (BioGRID) [PMID 33961781]; PTDSS1 (BioGRID) [PMID 34079125]; PTPN1 (BioGRID) [PMID 34079125]; PTPN2 (BioGRID) [PMID 34079125].
ELOVL5 interacts with RAB11A (BioGRID) [PMID 34079125]; RAB3GAP1 (BioGRID) [PMID 34079125]; RAB3GAP2 (BioGRID) [PMID 34079125]; RAB6A (BioGRID) [PMID 34079125]; RAB7A (BioGRID) [PMID 34079125]; RABL3 (BioGRID) [PMID 34079125]; REEP5 (BioGRID) [PMID 34079125]; RETREG1 (BioGRID) [PMID 34079125]; RHBDD2 (BioGRID) [PMID 34079125]; RHOA (BioGRID) [PMID 31871319]; RIC1 (BioGRID) [PMID 34079125]; RINT1 (BioGRID) [PMID 34079125]; ROMO1 (IntAct/BioGRID) [PMID 27173435]; RPL21 (BioGRID) [PMID 34079125]; RPL3 (BioGRID) [PMID 34079125]; RPL4 (BioGRID) [PMID 34079125]; RPL8 (BioGRID) [PMID 34079125]; RPS27A (BioGRID) [PMID 34079125]; RPS6 (BioGRID) [PMID 34079125]; RRBP1 (BioGRID) [PMID 34079125]; RRP36 (BioGRID) [PMID 33961781]; RTN1 (BioGRID) [PMID 34079125]; RTN4 (BioGRID) [PMID 34079125]; SAR1B (BioGRID) [PMID 34079125]; SCAMP1 (BioGRID) [PMID 34079125].
ELOVL5 interacts with SCAMP3 (BioGRID) [PMID 34079125]; SCFD1 (BioGRID) [PMID 34079125]; SCYL3 (BioGRID) [PMID 34079125]; SEC16A (BioGRID) [PMID 34079125]; SEC22B (BioGRID) [PMID 34079125]; SEC23IP (BioGRID) [PMID 34079125]; SEC24A (BioGRID) [PMID 34079125]; SEC62 (BioGRID) [PMID 34079125]; SEC63 (BioGRID) [PMID 34079125]; SEMA4C (BioGRID) [PMID 34079125]; SENP2 (BioGRID) [PMID 34079125]; SFT2D3 (BioGRID) [PMID 34079125]; SGMS1 (BioGRID) [PMID 34079125]; SLC12A2 (BioGRID) [PMID 34079125]; SLC12A7 (BioGRID) [PMID 34079125]; SLC1A5 (BioGRID) [PMID 34079125]; SLC20A1 (BioGRID) [PMID 34079125]; SLC22A9 (IntAct/BioGRID) [PMID 28514442, 33961781]; SLC25A4 (BioGRID) [PMID 34079125]; SLC2A1 (BioGRID) [PMID 34079125]; SLC30A6 (BioGRID) [PMID 34079125]; SLC30A9 (BioGRID) [PMID 34079125]; SLC33A1 (BioGRID) [PMID 34079125]; SLC35A2 (BioGRID) [PMID 34079125]; SLC38A1 (BioGRID) [PMID 34079125].
ELOVL5 interacts with SLC38A2 (BioGRID) [PMID 34079125]; SLC39A14 (BioGRID) [PMID 34079125]; SLC39A6 (BioGRID) [PMID 34079125]; SLC39A9 (IntAct/BioGRID) [PMID 32296183]; SLC3A2 (BioGRID) [PMID 34079125]; SLC4A2 (BioGRID) [PMID 34079125]; SLC4A7 (BioGRID) [PMID 34079125]; SLC6A15 (BioGRID) [PMID 34079125]; SLC6A8 (BioGRID) [PMID 34079125]; SLC7A1 (IntAct/BioGRID) [PMID 28514442, 33961781]; SLC7A5 (BioGRID) [PMID 34079125]; SMCR8 (BioGRID) [PMID 34079125]; SMIM12 (BioGRID) [PMID 34079125]; SMPD4 (BioGRID) [PMID 34079125]; SNAP29 (BioGRID) [PMID 34079125]; SNAP47 (BioGRID) [PMID 34079125]; SND1 (BioGRID) [PMID 34079125]; SNX5 (BioGRID) [PMID 34079125]; SNX6 (BioGRID) [PMID 34079125]; SOAT1 (BioGRID) [PMID 34079125]; SPCS2 (BioGRID) [PMID 34079125]; SPRY4 (BioGRID) [PMID 34079125]; SRPRA (BioGRID) [PMID 34079125]; SRPRB (BioGRID) [PMID 34079125]; SSR1 (BioGRID) [PMID 34079125].
ELOVL5 interacts with STBD1 (BioGRID) [PMID 34079125]; STIM1 (BioGRID) [PMID 34079125]; STIM2 (BioGRID) [PMID 34079125]; STT3B (BioGRID) [PMID 34079125]; STX10 (BioGRID) [PMID 34079125]; STX18 (BioGRID) [PMID 34079125]; STX5 (BioGRID) [PMID 34079125]; STX7 (IntAct/BioGRID) [PMID 32296183]; SUCO (IntAct/BioGRID) [PMID 26496610, 34079125]; SUN1 (BioGRID) [PMID 34079125]; SURF4 (BioGRID) [PMID 34079125]; SV2A (BioGRID) [PMID 34079125]; SYAP1 (BioGRID) [PMID 34079125]; SYNE1 (BioGRID) [PMID 34079125]; SYNE2 (BioGRID) [PMID 34079125]; SYNE3 (BioGRID) [PMID 34079125]; SYNJ2BP (IntAct/BioGRID) [PMID 32296183]; SYS1 (IntAct/BioGRID) [PMID 32296183]; TACC1 (BioGRID) [PMID 34079125]; TAPT1 (BioGRID) [PMID 34079125]; TBC1D22B (BioGRID) [PMID 34079125]; TECR (BioGRID) [PMID 34079125]; TEX264 (BioGRID) [PMID 34079125]; TFRC (BioGRID) [PMID 34079125]; TGOLN2 (BioGRID) [PMID 35696571].
ELOVL5 interacts with THSD7A (IntAct/BioGRID) [PMID 32296183]; TIMM17A (IntAct/BioGRID) [PMID 27173435]; TIPARP (BioGRID) [PMID 35439318]; TJAP1 (BioGRID) [PMID 34079125]; TM9SF3 (BioGRID) [PMID 34079125]; TMCO1 (BioGRID) [PMID 34079125]; TMED8 (BioGRID) [PMID 34079125]; TMEM115 (BioGRID) [PMID 34079125]; TMEM131 (BioGRID) [PMID 34079125]; TMEM165 (BioGRID) [PMID 34079125]; TMEM199 (BioGRID) [PMID 34079125]; TMEM209 (BioGRID) [PMID 34079125]; TMEM214 (BioGRID) [PMID 34079125]; TMEM230 (BioGRID) [PMID 34079125]; TMEM243 (IntAct/BioGRID) [PMID 32296183]; TMEM33 (BioGRID) [PMID 34079125]; TMEM51 (BioGRID) [PMID 34079125]; TMEM59 (BioGRID) [PMID 34079125]; TMEM87A (BioGRID) [PMID 34079125]; TMEM9 (BioGRID) [PMID 34079125]; TMF1 (BioGRID) [PMID 34079125]; TMPO (BioGRID) [PMID 34079125]; TMX1 (BioGRID) [PMID 34079125]; TMX3 (BioGRID) [PMID 34079125]; TMX4 (BioGRID) [PMID 34079125].
ELOVL5 interacts with TOR1AIP1 (BioGRID) [PMID 34079125]; TOR1AIP2 (BioGRID) [PMID 34079125]; TP53I11 (BioGRID) [PMID 34079125]; TRIM13 (BioGRID) [PMID 34079125]; TRIM67 (BioGRID) [PMID 36215168]; TRIP11 (BioGRID) [PMID 34079125]; TRPM7 (BioGRID) [PMID 34079125]; TSNARE1 (IntAct/BioGRID) [PMID 32296183]; TSPAN10 (BioGRID) [PMID 33961781]; UBA52 (BioGRID) [PMID 34079125]; UBB (BioGRID) [PMID 34079125]; UBC (BioGRID) [PMID 28190767, 34079125]; UBE2J1 (BioGRID) [PMID 34079125]; UBIAD1 (BioGRID) [PMID 34079125]; UBXN4 (BioGRID) [PMID 34079125]; UFL1 (BioGRID) [PMID 34079125]; UNC5B (BioGRID) [PMID 34079125]; USE1 (BioGRID) [PMID 34079125]; USP20 (BioGRID) [PMID 34079125]; USP33 (BioGRID) [PMID 34079125]; VAMP2 (BioGRID) [PMID 34079125]; VAMP3 (BioGRID) [PMID 34079125]; VAMP4 (BioGRID) [PMID 34079125]; VANGL1 (BioGRID) [PMID 34079125]; VANGL2 (BioGRID) [PMID 34079125].
ELOVL5 interacts with VAPA (BioGRID) [PMID 34079125]; VAPB (BioGRID) [PMID 34079125]; VEZT (BioGRID) [PMID 34079125]; VMP1 (BioGRID) [PMID 34079125]; VPS13A (BioGRID) [PMID 34079125]; VPS13B (BioGRID) [PMID 34079125]; VPS54 (BioGRID) [PMID 34079125]; VRK2 (BioGRID) [PMID 34079125]; WDR41 (BioGRID) [PMID 34079125]; WWOX (BioGRID) [PMID 34079125]; YIPF3 (BioGRID) [PMID 34079125]; YIPF5 (IntAct/BioGRID) [PMID 26496610]; YKT6 (BioGRID) [PMID 34079125]; ZC3HAV1 (BioGRID) [PMID 34079125]; ZRANB1 (BioGRID) [PMID 35944360]; ZW10 (BioGRID) [PMID 34079125].